Organism: Homo sapiens
Source: miEAA, miRWalk GO mature

microRNAs (9):
hsa-miR-124-3p, hsa-miR-128-3p, hsa-miR-155-5p, hsa-miR-196a-5p, hsa-miR-19b-3p, hsa-miR-21-5p, hsa-miR-26a-5p, hsa-miR-335-5p, hsa-miR-484

microRNA set: GO0051371 muscle alpha actinin binding
